Set: Contractile vacuolar membrane
Species: Homo sapiens
Database: Enrichr library Jensen COMPARTMENTS
Set type: proteins located in a subcellular compartment
Resource: http://compartments.jensenlab.org/

Genes (20):
NEXN MYO1C SFI1 ATP4A HLA-E BBS2 CALM2 CALM3 MYO1B MYO1A SLC34A1 SLC11A1 MAN2B1 SLC11A2 ATP12A LYST GFER RAB11A SMOC1 CALM1
